# sensitive to itraconazole (part 2 of 2)

Organism: Schizosaccharomyces pombe
Source: PomBase single-locus phenotype annotations

A phenotype observed in the vegetative growth phase of the life cycle in which cells show increased sensitivity to itraconazole. Cells stop growing (and may die) at a concentration of itraconazole that allows wild type cells to grow.

Genes whose perturbation gives this phenotype, continued:
- pmt3: pmt3delta (deletion, cell growth assay) PMID:37787768
- png2 (chromatin modification family protein Png2): png2delta (deletion, cell growth assay) PMID:37787768
- pof12: pof12delta (deletion, cell growth assay) PMID:37787768
- pof4 (putative elongin-A Pof4): pof4delta (deletion, cell growth assay) PMID:37787768
- pof8: pof8delta (deletion, cell growth assay) PMID:37787768
- pog1 (DNA polymerase): pog1delta (deletion, cell growth assay) PMID:37787768
- pom1: pom1delta (deletion, cell growth assay) PMID:37787768
- pom34: pom34delta (deletion, cell growth assay) PMID:37787768
- pos5: pos5delta (deletion, cell growth assay) PMID:37787768
- ppa1: ppa1delta (deletion, cell growth assay) PMID:37787768
- pph3: pph3delta (deletion, cell growth assay) PMID:37787768
- ppk18: ppk18delta (deletion, cell growth assay) PMID:37787768
- ppk32: ppk32delta (deletion, cell growth assay) PMID:37787768
- ppk8: ppk8delta (deletion, cell growth assay) PMID:37787768
- ppr1 (PPR repeat-containing protein Ppr1): ppr1delta (deletion, cell growth assay) PMID:37787768
- ppr3: ppr3delta (deletion, cell growth assay) PMID:37787768
- ppr5: ppr5delta (deletion, cell growth assay) PMID:37787768
- ppr6: ppr6delta (deletion, cell growth assay) PMID:37787768
- ppr7: ppr7delta (deletion, cell growth assay) PMID:37787768
- ppr8: ppr8delta (deletion, cell growth assay) PMID:37787768
- pre9: pre9delta (deletion, cell growth assay) PMID:37787768
- prf1: prf1delta (deletion, cell growth assay) PMID:37787768
- prw1: prw1delta (deletion, cell growth assay) PMID:37787768
- prz1: prz1delta (deletion, cell growth assay) PMID:37787768
- psg1: psg1delta (deletion, cell growth assay) PMID:37787768
- psg2: psg2delta (deletion, cell growth assay) PMID:37787768
- psy2: psy2delta (deletion, cell growth assay) PMID:37787768
- ptc1: ptc1delta (deletion, cell growth assay) PMID:37787768
- ptc2: ptc2delta (deletion, cell growth assay) PMID:37787768
- ptf2: ptf2delta (deletion, cell growth assay) PMID:37787768
- puf1: puf1delta (deletion, cell growth assay) PMID:37787768
- pus2 (tRNA pseudouridine synthase Pus2): pus2delta (deletion, cell growth assay) PMID:37787768
- pus7 (pseudouridine synthase): pus7delta (deletion, cell growth assay) PMID:37787768
- pvg2: pvg2delta (deletion, cell growth assay) PMID:37787768
- qcr6: qcr6delta (deletion, cell growth assay) PMID:37787768
- qcr8: qcr8delta (deletion, cell growth assay) PMID:37787768
- rad16: rad16delta (deletion, cell growth assay) PMID:37787768
- rad17 (RFC-like checkpoint protein Rad17): rad17delta (deletion, cell growth assay) PMID:37787768
- rad2: rad2delta (deletion, cell growth assay) PMID:37787768
- rad24: rad24delta (deletion, cell growth assay) PMID:37787768
- rad31: rad31delta (deletion, cell growth assay) PMID:37787768
- rad51: rad51delta (deletion, cell growth assay) PMID:37787768
- rad52: rad52delta (deletion, cell growth assay) PMID:37787768
- rad55: rad55delta (deletion, cell growth assay) PMID:37787768
- raf1 (CLRC ubiquitin ligase complex WD repeat subunit Raf1/Dos1): raf1delta (deletion, cell growth assay) PMID:37787768
- rap1 (telomere-binding protein Rap1): rap1delta (deletion, cell growth assay) PMID:37787768
- rav1: rav1delta (deletion, cell growth assay) PMID:37787768
- rbd2: rbd2delta (deletion, cell growth assay) PMID:37787768
- rbk1: rbk1delta (deletion, cell growth assay) PMID:37787768
- rbm10: rbm10delta (deletion, cell growth assay) PMID:37787768
- rcd1: rcd1delta (deletion, cell growth assay) PMID:37787768
- rcf2: rcf2delta (deletion, cell growth assay) PMID:37787768
- rec27 (meiotic recombination protein Rec27): rec27delta (deletion, cell growth assay) PMID:37787768
- rep2: rep2delta (deletion, cell growth assay) PMID:37787768
- res2: res2delta (deletion, cell growth assay) PMID:37787768
- rex1: rex1delta (deletion, cell growth assay) PMID:37787768
- rga1: rga1delta (deletion, cell growth assay) PMID:37787768
- rga3: rga3delta (deletion, cell growth assay) PMID:37787768
- rga4: rga4delta (deletion, cell growth assay) PMID:37787768
- rga5: rga5delta (deletion, cell growth assay) PMID:37787768
- rga7: rga7delta (deletion, cell growth assay) PMID:37787768
- rhn1: rhn1delta (deletion, cell growth assay) PMID:37787768
- rlc1: rlc1delta (deletion, cell growth assay) PMID:37787768
- rmn1: rmn1delta (deletion, cell growth assay) PMID:37787768
- rmr1: rmr1delta (deletion, cell growth assay) PMID:37787768
- rnf10: rnf10delta (deletion, cell growth assay) PMID:37787768
- rng8 (protein Rng8): rng8delta (deletion, cell growth assay) PMID:37787768
- rnh203: rnh203delta (deletion, cell growth assay) PMID:37787768
- rns1: rns1delta (deletion, cell growth assay) PMID:37787768
- rok1: rok1delta (deletion, cell growth assay) PMID:37787768
- rox3: rox3delta (deletion, cell growth assay) PMID:37787768
- rpb9: rpb9delta (deletion, cell growth assay) PMID:37787768
- rpl1101: rpl1101delta (deletion, cell growth assay) PMID:37787768
- rpl1202: rpl1202delta (deletion, cell growth assay) PMID:37787768
- rpl15: rpl15delta (deletion, cell growth assay) PMID:37787768
- rpl1502: rpl1502delta (deletion, cell growth assay) PMID:37787768
- rpl1601: rpl1601delta (deletion, cell growth assay) PMID:37787768
- rpl1801: rpl1801delta (deletion, cell growth assay) PMID:37787768
- rpl2001: rpl2001delta (deletion, cell growth assay) PMID:37787768
- rpl2102: rpl2102delta (deletion, cell growth assay) PMID:37787768
- rpl3202: rpl3202delta (deletion, cell growth assay) PMID:37787768
- rpl3601: rpl3601delta (deletion, cell growth assay) PMID:37787768
- rpl3602: rpl3602delta (deletion, cell growth assay) PMID:37787768
- rpl3703: rpl3703delta (deletion, cell growth assay) PMID:37787768
- rpl3801: rpl3801delta (deletion, cell growth assay) PMID:37787768
- rpl401: rpl401delta (deletion, cell growth assay) PMID:37787768
- rpl4301 (60S ribosomal protein eL43): rpl4301delta (deletion, cell growth assay) PMID:37787768
- rpl501: rpl501delta (deletion, cell growth assay) PMID:37787768
- rpl702: rpl702delta (deletion, cell growth assay) PMID:37787768
- rpl803: rpl803delta (deletion, cell growth assay) PMID:37787768
- rpm1: rpm1delta (deletion, cell growth assay) PMID:37787768
- rpn1302: rpn1302delta (deletion, cell growth assay) PMID:37787768
- rpp101: rpp101delta (deletion, cell growth assay) PMID:37787768
- rpp102: rpp102delta (deletion, cell growth assay) PMID:37787768
- rpp202 (ribosomal protein P2): rpp202delta (deletion, cell growth assay) PMID:37787768
- rps1202: rps1202delta (deletion, cell growth assay) PMID:37787768
- rps1501: rps1501delta (deletion, cell growth assay) PMID:37787768
- rps1701: rps1701delta (deletion, cell growth assay) PMID:37787768
- rps1702: rps1702delta (deletion, cell growth assay) PMID:37787768
- rps2201: rps2201delta (deletion, cell growth assay) PMID:37787768
- rps23: rps23delta (deletion, cell growth assay) PMID:37787768
- rps2801: rps2801delta (deletion, cell growth assay) PMID:37787768
- rps901: rps901delta (deletion, cell growth assay) PMID:37787768
- rps902: rps902delta (deletion, cell growth assay) PMID:37787768
- rqh1: rqh1delta (deletion, cell growth assay) PMID:37787768
- rqt2: rqt2delta (deletion, cell growth assay) PMID:37787768
- rrp16: rrp16delta (deletion, cell growth assay) PMID:37787768
- rrp17: rrp17delta (deletion, cell growth assay) PMID:37787768
- rsa1: rsa1delta (deletion, cell growth assay) PMID:37787768
- rsa3: rsa3delta (deletion, cell growth assay) PMID:37787768
- rsm1: rsm1delta (deletion, cell growth assay) PMID:37787768
- rsn1 (Ca(2+) transporter Rsn1): rsn1delta (deletion, cell growth assay) PMID:37787768
- rsv1: rsv1delta (deletion, cell growth assay) PMID:37787768
- rsv2: rsv2delta (deletion, cell growth assay) PMID:37787768
- sal3: sal3delta (deletion, cell growth assay) PMID:37787768
- scd2: scd2delta (deletion, cell growth assay) PMID:37787768
- scp1: scp1delta (deletion, cell growth assay) PMID:37787768
- scs2: scs2delta (deletion, cell growth assay) PMID:37787768
- scs7: scs7delta (deletion, cell growth assay) PMID:37787768
- sdc1: sdc1delta (deletion, cell growth assay) PMID:37787768
- sde2 (splicing regulator Sde2): sde2delta (deletion, cell growth assay) PMID:37787768
- sdg1: sdg1delta (deletion, cell growth assay) PMID:37787768
- sdh3: sdh3delta (deletion, cell growth assay) PMID:37787768
- sdh6: sdh6delta (deletion, cell growth assay) PMID:37787768
- sdh8: sdh8delta (deletion, cell growth assay) PMID:37787768
- sdo1: sdo1delta (deletion, cell growth assay) PMID:37787768
- sea3: sea3delta (deletion, cell growth assay) PMID:37787768
- sec28 (coatomer epsilon subunit protein): sec28delta (deletion, cell growth assay) PMID:37787768
- sec65: sec65delta (deletion, cell growth assay) PMID:37787768
- sec67: sec67delta (deletion, cell growth assay) PMID:37787768
- sei1: sei1delta (deletion, cell growth assay) PMID:37787768
- sen1: sen1delta (deletion, cell growth assay) PMID:37787768
- sep1: sep1delta (deletion, cell growth assay) PMID:37787768
- set3 (putative histone H3 lysine methyltransferase Set3): set3delta (deletion, cell growth assay) PMID:37787768
- sgp1: sgp1delta (deletion, cell growth assay) PMID:37787768
- shm1: shm1delta (deletion, cell growth assay) PMID:37787768
- sib2: sib2delta (deletion, cell growth assay) PMID:37787768
- sif3: sif3delta (deletion, cell growth assay) PMID:37787768
- sip1: sip1delta (deletion, cell growth assay) PMID:37787768
- siw14: siw14delta (deletion, cell growth assay) PMID:37787768
- slr1: slr1delta (deletion, cell growth assay) PMID:37787768
- sls1: sls1delta (deletion, cell growth assay) PMID:37787768
- smd3: smd3delta (deletion, cell growth assay) PMID:37787768
- snf5: snf5delta (deletion, cell growth assay) PMID:37787768
- sno1 (glutamine aminotransferase subunit): sno1delta (deletion, cell growth assay) PMID:37787768
- spa1: spa1delta (deletion, cell growth assay) PMID:37787768
- spc1: spc1delta (deletion, cell growth assay) PMID:37787768
- spc2 (signal peptidase subunit Spc2): spc2delta (deletion, cell growth assay) PMID:37787768
- spd2 (ribonucleotide reductase (RNR) inhibitor family): spd2delta (deletion, cell growth assay) PMID:37787768
- spf38: spf38delta (deletion, cell growth assay) PMID:37787768
- spn6: spn6delta (deletion, cell growth assay) PMID:37787768
- SPOM_SPAC1039.04 (carboxylic acid transmembrane transporter): SPAC1039.04delta (deletion, cell growth assay) PMID:37787768
- SPOM_SPAC1039.08: soa1delta (deletion, cell growth assay) PMID:37787768
- SPOM_SPAC11D3.03C: SPAC11D3.03cdelta (deletion, cell growth assay) PMID:37787768
- SPOM_SPAC13G7.09C: SPAC13G7.09cdelta (deletion, cell growth assay) PMID:37787768
- SPOM_SPAC17A2.07C: SPAC17A2.07cdelta (deletion, cell growth assay) PMID:37787768
- SPOM_SPAC17A5.19: SPAC17A5.19delta (deletion, cell growth assay) PMID:37787768
- SPOM_SPAC17H9.06C: SPAC17H9.06cdelta (deletion, cell growth assay) PMID:37787768
- SPOM_SPAC1834.13: SPAC1834.13delta (deletion, cell growth assay) PMID:37787768
- SPOM_SPAC1B3.01C: SPAC1B3.01cdelta (deletion, cell growth assay) PMID:37787768
- SPOM_SPAC1F12.06C (DNA repair endonuclease): SPAC1F12.06cdelta (deletion, cell growth assay) PMID:37787768
- SPOM_SPAC1F12.10C: SPAC1F12.10cdelta (deletion, cell growth assay) PMID:37787768
- SPOM_SPAC227.17C: rea1delta (deletion, cell growth assay) PMID:37787768
- SPOM_SPAC22F8.05: SPAC22F8.05delta (deletion, cell growth assay) PMID:37787768
- SPOM_SPAC23C4.09C (chaperonin-containing T-complex associated protein): SPAC23C4.09cdelta (deletion, cell growth assay) PMID:37787768
- SPOM_SPAC23H3.04: SPAC23H3.04delta (deletion, cell growth assay) PMID:37787768
- SPOM_SPAC25B8.09: SPAC25B8.09delta (deletion, cell growth assay) PMID:37787768
- SPOM_SPAC27E2.03C: ola1delta (deletion, cell growth assay) PMID:37787768
- SPOM_SPAC2F3.16: SPAC2F3.16delta (deletion, cell growth assay) PMID:37787768
- SPOM_SPAC30D11.14C: SPAC30D11.14cdelta (deletion, cell growth assay) PMID:37787768
- SPOM_SPAC343.21: SPAC343.21delta (deletion, cell growth assay) PMID:37787768
- SPOM_SPAC3F10.12C: SPAC3F10.12cdelta (deletion, cell growth assay) PMID:37787768
- SPOM_SPAC3H1.06C: SPAC3H1.06cdelta (deletion, cell growth assay) PMID:37787768
- SPOM_SPAC4G8.08: mrs4delta (deletion, cell growth assay) PMID:37787768
- SPOM_SPAC4G9.19: SPAC4G9.19delta (deletion, cell growth assay) PMID:37787768
- SPOM_SPAC56E4.03: SPAC56E4.03delta (deletion, cell growth assay) PMID:37787768
- SPOM_SPAC6F6.13C: SPAC6F6.13cdelta (deletion, cell growth assay) PMID:37787768
- SPOM_SPAC7D4.13C: SPAC7D4.13cdelta (deletion, cell growth assay) PMID:37787768
- SPOM_SPAC869.01: SPAC869.01delta (deletion, cell growth assay) PMID:37787768
- SPOM_SPAC8E11.05C (uncharacterized protein): laa2delta (deletion, cell growth assay) PMID:37787768
- SPOM_SPAC9.02C: SPAC9.02cdelta (deletion, cell growth assay) PMID:37787768
- SPOM_SPAC9.08C: SPAC9.08cdelta (deletion, cell growth assay) PMID:37787768
- SPOM_SPAC926.02: SPAC926.02delta (deletion, cell growth assay) PMID:37787768
- SPOM_SPAC977.15: SPAC977.15delta (deletion, cell growth assay) PMID:37787768
- SPOM_SPAC9G1.07: SPAC9G1.07delta (deletion, cell growth assay) PMID:37787768
- SPOM_SPAPB1A10.08: SPAPB1A10.08delta (deletion, cell growth assay) PMID:37787768
- SPOM_SPBC1198.03C: SPBC1198.03cdelta (deletion, cell growth assay) PMID:37787768
- SPOM_SPBC1271.07C: SPBC1271.07cdelta (deletion, cell growth assay) PMID:37787768
- SPOM_SPBC1271.08C: SPBC1271.08cdelta (deletion, cell growth assay) PMID:37787768
- SPOM_SPBC14C8.15: SPBC14C8.15delta (deletion, cell growth assay) PMID:37787768
- SPOM_SPBC1604.12: SPBC1604.12delta (deletion, cell growth assay) PMID:37787768
- SPOM_SPBC16G5.19: SPBC16G5.19delta (deletion, cell growth assay) PMID:37787768
- SPOM_SPBC16H5.12C: SPBC16H5.12cdelta (deletion, cell growth assay) PMID:37787768
- SPOM_SPBC16H5.14C: SPBC16H5.14cdelta (deletion, cell growth assay) PMID:37787768
- SPOM_SPBC1703.13C (inorganic phosphate transporter): mir1delta (deletion, cell growth assay) PMID:37787768
- SPOM_SPBC1773.13: SPBC1773.13delta (deletion, cell growth assay) PMID:37787768
- SPOM_SPBC17A3.05C: SPBC17A3.05cdelta (deletion, cell growth assay) PMID:37787768
- SPOM_SPBC17A3.06: SPBC17A3.06delta (deletion, cell growth assay) PMID:37787768
- SPOM_SPBC18E5.09C: SPBC18E5.09cdelta (deletion, cell growth assay) PMID:37787768
- SPOM_SPBC18E5.10: SPBC18E5.10delta (deletion, cell growth assay) PMID:37787768
- SPOM_SPBC18E5.14C: SPBC18E5.14cdelta (deletion, cell growth assay) PMID:37787768
- SPOM_SPBC19C7.11: SPBC19C7.11delta (deletion, cell growth assay) PMID:37787768
- SPOM_SPBC1A4.04 (uncharacterized protein): SPBC1A4.04delta (deletion, cell growth assay) PMID:37787768
- SPOM_SPBC216.03: SPBC216.03delta (deletion, cell growth assay) PMID:37787768
- SPOM_SPBC23G7.13C (urea transporter): SPBC23G7.13cdelta (deletion, cell growth assay) PMID:37787768
- SPOM_SPBC25B2.10: cru1delta (deletion, cell growth assay) PMID:37787768
- SPOM_SPBC28F2.05C: SPBC28F2.05cdelta (deletion, cell growth assay) PMID:37787768
- SPOM_SPBC2A9.14 (uncharacterized protein): SPBC2A9.14delta (deletion, cell growth assay) PMID:37787768
- SPOM_SPBC32F12.12C: SPBC32F12.12cdelta (deletion, cell growth assay) PMID:37787768
- SPOM_SPBC336.16: SPBC336.16delta (deletion, cell growth assay) PMID:37787768
- SPOM_SPBC365.16: SPBC365.16delta (deletion, cell growth assay) PMID:37787768
- SPOM_SPBC4B4.12C: SPBC4B4.12cdelta (deletion, cell growth assay) PMID:37787768
- SPOM_SPBC530.15C: shp2delta (deletion, cell growth assay) PMID:37787768
- SPOM_SPBC56F2.05C: SPBC56F2.05cdelta (deletion, cell growth assay) PMID:37787768
- SPOM_SPBC8E4.05C: SPBC8E4.05cdelta (deletion, cell growth assay) PMID:37787768
- SPOM_SPBP23A10.11C: SPBP23A10.11cdelta (deletion, cell growth assay) PMID:37787768
- SPOM_SPBP23A10.17: SPBP23A10.17delta (deletion, cell growth assay) PMID:37787768
- SPOM_SPBPB10D8.01: SPBPB10D8.01delta (deletion, cell growth assay) PMID:37787768
- SPOM_SPCC1235.18: SPCC1235.18delta (deletion, cell growth assay) PMID:37787768
- SPOM_SPCC1450.12: SPCC1450.12delta (deletion, cell growth assay) PMID:37787768
- SPOM_SPCC1672.09: SPCC1672.09delta (deletion, cell growth assay) PMID:37787768
- SPOM_SPCC18.10: SPCC18.10delta (deletion, cell growth assay) PMID:37787768
- SPOM_SPCC191.01: SPCC191.01delta (deletion, cell growth assay) PMID:37787768
- SPOM_SPCC1919.04: SPCC1919.04delta (deletion, cell growth assay) PMID:37787768
- SPOM_SPCC306.07C (U3 snoRNP-associated Cic1/Utp30 family protein): SPCC306.07cdelta (deletion, cell growth assay) PMID:37787768
- SPOM_SPCC576.02: SPCC576.02delta (deletion, cell growth assay) PMID:37787768
- SPOM_SPCC594.02C: SPCC594.02cdelta (deletion, cell growth assay) PMID:37787768
- SPOM_SPCC622.01C: SPCC622.01cdelta (deletion, cell growth assay) PMID:37787768
- SPOM_SPCC63.06: wdr89delta (deletion, cell growth assay) PMID:37787768
- SPOM_SPCC63.13: SPCC63.13delta (deletion, cell growth assay) PMID:37787768
- SPOM_SPCC663.18: SPCC663.18delta (deletion, cell growth assay) PMID:37787768
- SPOM_SPCC825.01: SPCC825.01delta (deletion, cell growth assay) PMID:37787768
- SPOM_SPCP20C8.01C: SPCP20C8.01cdelta (deletion, cell growth assay) PMID:37787768
- spp27: spp27delta (deletion, cell growth assay) PMID:37787768
- srb11 (cyclin CycC-like Srb mediator subunit Srb11): srb11delta (deletion, cell growth assay) PMID:37787768
- srp1: srp1delta (deletion, cell growth assay) PMID:37787768
- ssl1: ssl1delta (deletion, cell growth assay) PMID:37787768
- ssr4: ssr4delta (deletion, cell growth assay) PMID:37787768
- ste24: ste24delta (deletion, cell growth assay) PMID:37787768
- sti1: sti1delta (deletion, cell growth assay) PMID:37787768
- sua1: sua1delta (deletion, cell growth assay) PMID:37787768
- svf1: svf1delta (deletion, cell growth assay) PMID:37787768
- svp26: svp26delta (deletion, cell growth assay) PMID:37787768
- swd22: swd22delta (deletion, cell growth assay) PMID:37787768
- sws1: sws1delta (deletion, cell growth assay) PMID:37787768
- sxa1: sxa1delta (deletion, cell growth assay) PMID:37787768
- syj1 (inositol-1,4,5-trisphosphate 5-phosphatase 1): syj1delta (deletion, cell growth assay) PMID:37787768
- syt22: syt22delta (deletion, cell growth assay) PMID:37787768
- tah18: tah18delta (deletion, cell growth assay) PMID:37787768
- tdh1: tdh1delta (deletion, cell growth assay) PMID:37787768
- tea2: tea2delta (deletion, cell growth assay) PMID:37787768
- tea5: tea5delta (deletion, cell growth assay) PMID:37787768
- thi1: thi1delta (deletion, cell growth assay) PMID:37787768
- thi201: thi201delta (deletion, cell growth assay) PMID:37787768
- thi4: thi4delta (deletion, cell growth assay) PMID:37787768
- tho5: tho5delta (deletion, cell growth assay) PMID:37787768
- tim15: zim17delta (deletion, cell growth assay) PMID:37787768
- tip1: tip1delta (deletion, cell growth assay) PMID:37787768
- tit1: tit1delta (deletion, cell growth assay) PMID:37787768
- tlg2 (SNARE protein Tlg2): tlg2delta (deletion, cell growth assay) PMID:37787768
- tma23: tma23delta (deletion, cell growth assay) PMID:37787768
- toe1: toe1delta (deletion, cell growth assay) PMID:37787768
- tor1: tor1delta (deletion, cell growth assay) PMID:37787768
- tra1: tra1delta (deletion, cell growth assay) PMID:37787768
- trk2: trk2delta (deletion, cell growth assay) PMID:37787768
- trm44: trm44delta (deletion, cell growth assay) PMID:37787768
- tsf1: tsf1delta (deletion, cell growth assay) PMID:37787768
- tup11: tup11delta (deletion, cell growth assay) PMID:37787768
- txl1: txl1delta (deletion, cell growth assay) PMID:37787768
- uap1: uap1delta (deletion, cell growth assay) PMID:37787768
- uba42: uba42delta (deletion, cell growth assay) PMID:37787768
- ubc12: ubc12delta (deletion, cell growth assay) PMID:37787768
- ubp15: ubp15delta (deletion, cell growth assay) PMID:37787768
- ubp4: ubp4delta (deletion, cell growth assay) PMID:37787768
- ubp6: ubp6delta (deletion, cell growth assay) PMID:37787768
- ubr1: ubr1delta (deletion, cell growth assay) PMID:37787768
- ubx2: ubx2delta (deletion, cell growth assay) PMID:37787768
- uge1: uge1delta (deletion, cell growth assay) PMID:37787768
- ugp1: ugp1delta (deletion, cell growth assay) PMID:37787768
- upf3: upf3delta (deletion, cell growth assay) PMID:37787768
- ura1: ura1delta (deletion, cell growth assay) PMID:37787768
- ura5: ura5delta (deletion, cell growth assay) PMID:37787768
- uri1: uri1delta (deletion, cell growth assay) PMID:37787768
- uro1 (uricase): uro1delta (deletion, cell growth assay) PMID:37787768
- vps1301: vps1301delta (deletion, cell growth assay) PMID:37787768
- vps20: vps20delta (deletion, cell growth assay) PMID:37787768
- vps26: vps26delta (deletion, cell growth assay) PMID:37787768
- vps4: vps4delta (deletion, cell growth assay) PMID:37787768
- vps45: vps45delta (deletion, cell growth assay) PMID:37787768
- vps901: vps901delta (deletion, cell growth assay) PMID:37787768
- vtc4 (transporter chaperone complex subunit vtc4): vtc4delta (deletion, cell growth assay) PMID:37787768
- whi2: whi2delta (deletion, cell growth assay) PMID:37787768
- wis1 (mitogen-activated protein kinase kinase Wis1): wis1delta (deletion, cell growth assay) PMID:37787768
- wsp1: wsp1delta (deletion, cell growth assay) PMID:37787768
- wtf10: wtf10delta (deletion, cell growth assay) PMID:37787768
- yar1: yar1delta (deletion, cell growth assay) PMID:37787768
- yea4: yea4delta (deletion, cell growth assay) PMID:37787768
- yip3: yip3delta (deletion, cell growth assay) PMID:37787768
- yox1: yox1delta (deletion, cell growth assay) PMID:37787768
- ypt71: ypt71delta (deletion, cell growth assay) PMID:37787768
- yta12: yta12delta (deletion, cell growth assay) PMID:37787768
- zip1: zip1delta (deletion, cell growth assay) PMID:37787768
- zip2: zip2delta (deletion, cell growth assay) PMID:37787768
- zip3: zip3delta (deletion, cell growth assay) PMID:37787768
- zrg17: zrg17delta (deletion, cell growth assay) PMID:37787768
- zrt1: zrt1delta (deletion, cell growth assay) PMID:37787768
- zym1: zym1delta (deletion, cell growth assay) PMID:37787768

Identifier: FYPO:0009071
Synonyms: hypersensitive to itraconazole; sensitive to itraconazole during vegetative growth
Parent terms: is a increased sensitivity to chemical during vegetative growth
